Organism: Homo sapiens
Source: Harmonizome dataset GeneSigDB Published Gene Signatures
Set type: PubMedID
Association: gene-PubMedID associations by PubMedID of publication reporting gene signature
Measurement: association by data aggregation

Genes (29):
MIR130B MIR324 MIR139 MIR331 MIR328 MIR423 MIR30C1 MIR17 MIR16-2 MIR125B1 MIR34B MIR26A2 MIR30E MIR345 MIR100 MIR15B MIR191 MIR148B MIR10A MIR628 MIR192 MIR632 MIR616 MIR7-2 MIR371A
MIR548D2 MIR34A MIR186 MIR29C

Set: 19924232-TableS3
Study: PMID:19924232
Link: http://genesigdb.org/genesigdb/signaturedetail.jsp?signatureId=19924232-TableS3
